Organism: Candida albicans SC5314
Source: Gene Ontology annotations
Aspect: cellular component
Evidence codes: IBA biological aspect of ancestor

Genes annotated directly (3):
- CAALFM_CR10630WA (uncharacterized protein): part of, IBA
- RVB1: part of, IBA
- RVB2 (RuvB family ATP-dependent DNA helicase reptin): part of, IBA

GO term: R2TP complex
A highly conserved protein complex comprised of two ATP-dependent DNA helicases (Rvb1p and Rvb2p in yeast, Pontin52 and Reptin52 in humans), Pih1p in yeast or PIH1D1 in humans, and Tah1 in yeast or RPAP3 in humans. The complex associates with Hsp90 and is thought to have a role in assembly of large protein or protein/nucleic acid complexes. In this role it is involved in multiple processes such as box C/D snoRNP biogenesis, phosphatidylinositol-3 kinase-related protein kinase (PIKK) signaling, RNA polymerase II assembly, and others.
Identifier: GO:0097255
Parent terms: is a protein-containing complex
